Organism: Mus musculus
Source: Alliance of Genome Resources disease annotations
Evidence codes: IEA electronic annotation

Associated genes (1):
- Atr (ataxia telangiectasia and Rad3 related): implicated via orthology, IEA based on ATR (Hsa)

Disease: Seckel syndrome 1
A Seckel syndrome that has material basis in homozygous or compound heterozygous mutation in the ATR gene on chromosome 3q23.
Identifier: DOID:0070007
Synonyms: microcephalic primordial dwarfism 1; microcephalic primordial dwarfism I; nanocephalic dwarfism; SCKL1; Seckel-type dwarfism
Parent terms: is a Seckel syndrome; is a microcephaly; is a Facies; is a Dwarfism
